Organism: Rattus norvegicus
Source: Gene Ontology annotations
Aspect: biological process
Evidence codes: IEP expression pattern

Genes annotated directly (1):
- Brip1 (BRCA1 interacting DNA helicase 1): involved in, IEP PMID:16771696

Further genes annotated to more specific terms (47):
Vdr Trem1 Postn Bglap Fes Phex Penk Cdon Fgf23 Itgb1 Ltbp1 Sfrp1 Ltc4s Eln Folr1 Cyp24a1 Tnc Ncoa3 Pawr Pdia3 Lep Pparg Mir125b1 Fzd1 Ccl5
Sirt1 Col1a1 Mdm2 Fzd2 Cyp27b1 Pim1 Ptn Gprin3 Col2a1 Atp2b1 Casr Sult2a1 Adamts1 Nos2 Gas6 Kdm6a Mmp1 Fzd7 Mir125b2 Gdap1 Folr2 Il15

GO term: cellular response to vitamin
Any process that results in a change in state or activity of a cell (in terms of movement, secretion, enzyme production, gene expression, etc.) as a result of a vitamin stimulus.
Identifier: GO:0071295
Parent terms: is a cellular response to nutrient; is a response to vitamin
Child terms with annotated genes: cellular response to folic acid (2); cellular response to L-ascorbic acid (2); cellular response to vitamin A (1); cellular response to vitamin B1 (1); cellular response to vitamin B3 (1); cellular response to vitamin D (33); cellular response to vitamin E (4); cellular response to vitamin K (3)
